Organism: Mus musculus
Source: Alliance of Genome Resources curated wild-type expression
Aspect: anatomical structure
Further genes annotated only to more specific terms: 972

Genes expressed here (214):
- 4933409K07Rik: (TS17, RNA in situ)
- Acaa1b: (TS17, RNA in situ) PMID:21491542; (TS17, RNA in situ)
- Acox3: (TS17, RNA in situ)
- Actc1: (TS17, RNA in situ)
- Acvr2b: (TS19, RNA in situ) PMID:12729564; (TS18, RNA in situ) PMID:12729564
- Adam19: (TS17, RNA in situ)
- Adam24: (TS17, RNA in situ)
- Aff3: (TS17, RNA in situ)
- Aldh1a2: (TS19, RNA in situ) PMID:15342483
- Amer1 (APC membrane recruitment 1): (TS19, RNA in situ) PMID:20503382
- Amer2: (TS19, RNA in situ) PMID:20503382
- Arl1: (TS17, RNA in situ)
- Arl2bp: (TS17, RNA in situ)
- Ate1: (TS17, knock-in reporter) PMID:12098698
- BG072306: (TS18, RNA in situ) PMID:15339983
- Bgn (biglycan): (TS17, RNA in situ)
- Bmp4 (bone morphogenetic protein 4): (TS19, RT-PCR) PMID:16545622
- Bmp7: (TS19, RNA in situ) PMID:9056639; (TS18, RNA in situ) PMID:15339983; 4 more
- C1qbp: (TS17, RNA in situ)
- Canx: (TS17, RNA in situ)
- Ccdc3: (TS17, RNA in situ)
- Ccdc91: (TS17, RNA in situ); (TS17, RNA in situ) PMID:21491542
- Ccne2: (TS17, RNA in situ); (TS17, RNA in situ) PMID:21491542
- Cd24a: (TS18, RNA in situ) PMID:15339983; (TS19, RNA in situ)
- Cd2ap (CD2-associated protein): (TS18, northern) PMID:10913159; (TS18, immunohistochemistry) PMID:18177421
- Cd34: (TS17, RNA in situ)
- Cd83: (TS17, RNA in situ)
- Cdh11: (TS18, RNA in situ) PMID:15339983; (TS17, RNA in situ) PMID:21491542; 1 more
- Cited1: (TS18, immunohistochemistry) PMID:17615577
- Clu: (TS17, RNA in situ)
- Col13a1: (TS17, RNA in situ)
- Col14a1: (TS17, RNA in situ)
- Col23a1: (TS17, RNA in situ)
- Col3a1: (TS17, RNA in situ)
- Col4a2: (TS17, RNA in situ)
- Col4a3: (TS17, RNA in situ)
- Col5a1: (TS17, RNA in situ)
- Col5a2: (TS17, RNA in situ)
- Col5a3: (TS17, RNA in situ)
- Col9a1 (collagen, type IX, alpha 1): (TS17, RNA in situ) PMID:21491542; (TS17, RNA in situ)
- Cox16: (TS17, RNA in situ)
- Crym: (TS17, RNA in situ); (TS17, RNA in situ) PMID:21491542; 1 more
- Csrp1: (TS17, RNA in situ)
- Ctbp1: (TS17, RNA in situ)
- Ctc1: (TS17, RNA in situ)
- Ctnnbip1: (TS19, immunohistochemistry) PMID:17803964; (TS17, immunohistochemistry) PMID:17803964
- Cxcl12: (TS17, RNA in situ)
- D130062J21Rik: (TS17, RNA in situ)
- Dact1 (dishevelled-binding antagonist of beta-catenin 1): (TS17, RNA in situ)
- Ddr2: (TS17, RNA in situ)
- Ddx21: (TS17, RNA in situ)
- Dnaaf2: (TS18, RNA in situ) PMID:15339983
- Dzip1: (TS17, RNA in situ)
- Egr1: (TS19, RNA in situ) PMID:7609158
- Emilin2: (TS17, RNA in situ) PMID:14996434
- Emx2: (TS17, RNA in situ)
- Eno1: (TS17, RNA in situ); (TS18, RNA in situ) PMID:15339983
- Enpep (glutamyl aminopeptidase): (TS17, RNA in situ) PMID:21491542
- Entpd5: (TS17, RNA in situ)
- Epha4: (TS17, RNA in situ) PMID:21491542; (TS17, RNA in situ)
- Ewsr1 (Ewing sarcoma breakpoint region 1): (TS17, RNA in situ); (TS18, RNA in situ) PMID:15339983
- Eya1: (TS18, RNA in situ) PMID:12783782; (TS18, RNA in situ) PMID:25903664; 9 more
- Fbp1: (TS17, RNA in situ)
- Fgfr2 (fibroblast growth factor receptor 2): (TS17, RNA in situ) PMID:21128305
- Fktn: (TS17, RNA in situ)
- Flt1: (TS19, RT-PCR) PMID:14517396; (TS17, RT-PCR) PMID:14517396
- Fmn1: (TS19, RT-PCR) PMID:7517224
- Fn1: (TS19, immunohistochemistry) PMID:3048972
- Foxd1: (TS17, immunohistochemistry) PMID:28535371
- Foxp2: (TS17, RNA in situ)
- Fyttd1: (TS17, RNA in situ)
- Gata3: (TS17, RNA in situ)
- Gcnt1 (glucosaminyl (N-acetyl) transferase 1, core 2): (TS17, RNA in situ); (TS17, RNA in situ) PMID:21491542
- Gdf11: (TS18, RNA in situ) PMID:12729564; (TS19, RNA in situ) PMID:12729564
- Gdnf: (TS19, RNA in situ) PMID:9165114; (TS19, RNA in situ) PMID:11731455; 13 more
- Gfra1: (TS19, knock-in reporter) PMID:23542432
- Gli1: (TS17, RNA in situ)
- Gli2: (TS17, RNA in situ)
- Gli3: (TS17, RNA in situ)
- Glis1: (TS19, knock-in reporter) PMID:12385751
- Gnb4: (TS17, RNA in situ)
- Gng2: (TS17, RNA in situ)
- Gopc: (TS17, RNA in situ)
- Gpd1: (TS17, RNA in situ); (TS17, RNA in situ) PMID:21491542
- Gpr183: (TS17, RNA in situ)
- Greb1: (TS17, RNA in situ); (TS17, RNA in situ) PMID:21491542
- Grem1: (TS18, RNA in situ) PMID:21281623; (TS17, RNA in situ) PMID:21281623
- Gria4: (TS17, RNA in situ)
- Gtf2f1: (TS17, RNA in situ)
- Gulp1 (GULP, engulfment adaptor PTB domain containing 1): (TS17, RNA in situ)
- H19: (TS17, RNA in situ); (TS18, RNA in situ) PMID:15339983
- Hey2: (TS17, RNA in situ)
- Hgf: (TS19, immunohistochemistry) PMID:7822413; (TS19, RT-PCR) PMID:8200486; 1 more
- Hnf1b (HNF1 homeobox B): (TS17, RNA in situ) PMID:1685890
- Hoxa10: (TS17, RNA in situ); (TS17, RNA in situ) PMID:21491542
- Hoxa11: (TS17, knock-in reporter) PMID:18942146; (TS19, immunohistochemistry) PMID:11493536; 1 more
- Hoxd11: (TS19, RNA in situ) PMID:11493536; (TS17, RNA in situ) PMID:24370450
- Hspd1: (TS18, RNA in situ) PMID:15339983
- Igdcc3 (immunoglobulin superfamily, DCC subclass, member 3): (TS17, RNA in situ)
- Igf1: (TS17, RNA in situ)
- Itga9: (TS17, RNA in situ)
- Itih5: (TS17, RNA in situ)
- Kdr: (TS17, RT-PCR) PMID:14517396; (TS19, RT-PCR) PMID:14517396
- Kit (Kit proto-oncogene receptor tyrosine kinase): (TS17, RNA in situ)
- Kpna2: (TS17, RNA in situ)
- Lama1: (TS17, RNA in situ) PMID:21491542
- Lamb1: (TS17, RNA in situ) PMID:21491542; (TS17, RNA in situ)
- Lamc1: (TS17, RNA in situ)
- Lhx1 (LIM homeobox protein 1): (TS19, RNA in situ) PMID:15342483
- Lhx1os: (TS17, RNA in situ)
- Lims1: (TS17, RNA in situ)
- Lix1l: (TS17, RNA in situ)
- Mak16: (TS17, RNA in situ)
- Mapk1: (TS18, western) PMID:11684667
- Mapk3: (TS18, western) PMID:11684667
- Matn2: (TS17, RNA in situ)
- Max: (TS17, RNA in situ)
- Mdk: (TS19, RNA in situ) PMID:1689730
- Mdm2: (TS19, RNA in situ) PMID:21420949
- Met: (TS19, RNA in situ) PMID:7822413; (TS19, immunohistochemistry) PMID:7822413
- Mfap2: (TS17, RNA in situ)
- Mfap3: (TS17, RNA in situ); (TS17, RNA in situ) PMID:21491542
- Mfap4: (TS17, RNA in situ)
- Mgp: (TS17, RNA in situ)
- Mmrn1: (TS17, RNA in situ)
- Mtap: (TS17, RNA in situ) PMID:21491542
- Mtch2 (mitochondrial carrier 2): (TS17, RNA in situ)
- Myl9: (TS17, RNA in situ)
- Myo15b: (TS17, RNA in situ)
- Nampt: (TS17, RNA in situ)
- Ncam1: (TS19, immunohistochemistry) PMID:3048972
- Nfs1: (TS17, RNA in situ)
- Nipsnap3b: (TS17, RNA in situ)
- Nphp1: (TS17, RNA in situ)
- Nr2f2: (TS17, RNA in situ)
- Olfml3: (TS17, RNA in situ)
- Osr1: (TS17, knock-in reporter) PMID:16790474
- Osr2: (TS17, RNA in situ) PMID:21491542
- Paics: (TS17, RNA in situ)
- Papss2: (TS17, RNA in situ); (TS17, RNA in situ) PMID:21491542
- Pax2: (TS18, immunohistochemistry) PMID:17435047; (TS18, immunohistochemistry) PMID:12591246; 20 more
- Pbx1: (TS18, immunohistochemistry) PMID:12591246
- Pcolce2: (TS17, RNA in situ)
- Pcyox1: (TS17, RNA in situ)
- Pdgfc: (TS19, immunohistochemistry) PMID:11744381
- Pdgfra: (TS17, RNA in situ)
- Pid1: (TS17, RNA in situ)
- Pkd1: (TS17, immunohistochemistry) PMID:9140045
- Plet1: (TS17, RNA in situ); (TS18, RNA in situ) PMID:15339983
- Podxl: (TS17, RNA in situ)
- Prc1: (TS17, RNA in situ)
- Prdm5: (TS17, RNA in situ)
- Prickle2: (TS17, RNA in situ)
- Prl3b1: (TS17, RNA in situ)
- Prl3d1: (TS17, RNA in situ)
- Psd2: (TS17, RNA in situ)
- Psmc2: (TS17, RNA in situ)
- Ptp4a2: (TS17, RNA in situ)
- Ptpra: (TS17, immunohistochemistry) PMID:8887319; (TS17, RNA in situ) PMID:8887319
- Rad23b: (TS17, RNA in situ)
- Rara (retinoic acid receptor, alpha): (TS18, RNA in situ) PMID:15339983
- Rdh10 (retinol dehydrogenase 10 (all-trans)): (TS18, RNA in situ) PMID:15339983
- Reck (reversion-inducing-cysteine-rich protein with kazal motifs): (TS17, RNA in situ)
- Ret: (TS17, RNA in situ) PMID:24370450
- Rgs5: (TS17, RNA in situ)
- Rhoa: (TS17, RNA in situ) PMID:21491542; (TS17, RNA in situ)
- Riok2: (TS17, RNA in situ)
- Rps6ka6: (TS17, RNA in situ); (TS17, RNA in situ) PMID:21491542
- Rspo1: (TS19, RNA in situ) PMID:17041600
- S1pr3: (TS17, RNA in situ)
- Sae1: (TS17, RNA in situ)
- Sall1: (TS19, knock-in reporter) PMID:24550112; (TS19, immunohistochemistry) PMID:23825698; 2 more
- Sall2: (TS19, RNA in situ) PMID:12482961
- Scd2: (TS17, RNA in situ); (TS18, RNA in situ) PMID:15339983
- Sdc1: (TS19, RNA in situ) PMID:1644217; (TS19, immunohistochemistry) PMID:1644217
- Sema5a: (TS17, RNA in situ)
- Serping1: (TS17, RNA in situ)
- Six1: (TS18, knock-in reporter) PMID:12783782; (TS17, RNA in situ) PMID:16018995; 7 more
- Six2: (TS19, immunohistochemistry) PMID:18570229; (TS17, RNA in situ) PMID:10471511; 12 more
- Six4: (TS17, RNA in situ) PMID:17300925
- Slc6a20b: (TS17, RNA in situ); (TS17, RNA in situ) PMID:21491542
- Smad1: (TS17, immunohistochemistry) PMID:21281623; (TS19, immunohistochemistry) PMID:15342483
- Smad2: (TS19, immunohistochemistry) PMID:15342483
- Smad5: (TS17, immunohistochemistry) PMID:21281623
- Smad9: (TS17, immunohistochemistry) PMID:21281623
- Sparc: (TS17, RNA in situ)
- Srrd: (TS17, RNA in situ)
- Svopl: (TS17, RNA in situ)
- Syisl: (TS17, RNA in situ)
- Tcn2: (TS17, RNA in situ); (TS17, RNA in situ) PMID:21491542
- Tesc (tescalcin): (TS17, RNA in situ)
- Tgfb2: (TS17, RNA in situ)
- Tgfbi: (TS17, RNA in situ)
- Tgfbr1: (TS17, RNA in situ) PMID:21491542; (TS17, RNA in situ)
- Tie1: (TS19, RT-PCR) PMID:14517396; (TS17, RT-PCR) PMID:14517396
- Tle6: (TS17, RNA in situ)
- Tmem100: (TS17, RNA in situ) PMID:21491542; (TS17, RNA in situ)
- Tmem45a: (TS17, RNA in situ)
- Top2b: (TS17, RNA in situ)
- Trp53: (TS19, RNA in situ) PMID:21420949; (TS18, RNA in situ) PMID:15339983
- Unc5cl: (TS17, RNA in situ)
- Usp39: (TS17, RNA in situ)
- Usp9x: (TS17, RNA in situ)
- Vcan: (TS17, RNA in situ); (TS17, RNA in situ) PMID:21491542
- Vegfa: (TS19, RT-PCR) PMID:14517396; (TS17, RT-PCR) PMID:14517396
- Wnt4: (TS19, RNA in situ) PMID:9165114; (TS19, RNA in situ) PMID:18364260
- Wt1: (TS17, RNA in situ); (TS17, RNA in situ) PMID:21491542; 10 more
- Ywhab: (TS17, RNA in situ)
- Ywhae: (TS18, RNA in situ) PMID:7750640
- Ywhaq: (TS18, RNA in situ) PMID:15339983; (TS17, RNA in situ)
- Zeb1: (TS19, knock-in reporter) PMID:16598713
- Zfp354c: (TS17, RNA in situ)
- Zfp623: (TS17, RNA in situ)
- Zfp704: (TS19, knock-in reporter) PMID:17693064

Structure: metanephric mesenchyme
Identifier: EMAPA:17375
Parent terms: is a urinary system mesenchyme; part of urinary system; part of metanephros
Child terms with annotated genes: cap mesenchyme (1049); peripheral blastema (2)
